Organism: Sus scrofa
Source: Gene Ontology annotations
Aspect: biological process
Evidence codes: IBA biological aspect of ancestor; IEA electronic annotation; IMP mutant phenotype

Genes annotated directly (3):
- C1QTNF12 (C1q and TNF related 12): involved in, IBA
- ERFE (erythroferrone): involved in, IBA
- INS (insulin): involved in, IMP PMID:8069456

Genes annotated directly: involved in, IEA (9):
- C1QTNF3 (C1q and TNF related 3)
- CRY1 (cryptochrome circadian regulator 1)
- EP300 (E1A binding protein p300)
- KAT2A (lysine acetyltransferase 2A)
- MTCL2 (microtubule crosslinking factor 2)
- NR0B1 (nuclear receptor subfamily 0 group B member 1)
- SIK1 (salt inducible kinase 1)
- SIRT6 (sirtuin 6)
- USP7 (ubiquitin specific peptidase 7)

GO term: negative regulation of gluconeogenesis
Any process that stops, prevents, or reduces the frequency, rate or extent of gluconeogenesis.
Identifier: GO:0045721
Synonyms: down regulation of gluconeogenesis; down-regulation of gluconeogenesis; downregulation of gluconeogenesis
Parent terms: is a regulation of gluconeogenesis; is a negative regulation of biosynthetic process; is a negative regulation of carbohydrate metabolic process; is a negative regulation of small molecule metabolic process
Regulates: negatively regulates gluconeogenesis
